GO term: DNA damage checkpoint signaling
Species: Caenorhabditis elegans
Database: Gene Ontology annotations
Description: A signal transduction process that contributes to a DNA damage checkpoint.
Identifier: GO:0000077
Synonyms: DNA damage checkpoint; signal transduction involved in DNA damage checkpoint
Parent terms: is a DNA integrity checkpoint signaling; is a signal transduction in response to DNA damage
Child terms with annotated genes: mitotic DNA damage checkpoint signaling (16)
Aspect: biological process
Evidence codes: IBA biological aspect of ancestor; IEA electronic annotation; IGI genetic interaction; IMP mutant phenotype; NAS non-traceable author statement

Genes annotated directly (10):
- atl-1 (Serine/threonine-protein kinase ATR;non-specific serine/threonine protein kinase): involved in, IMP (occurs in germ cell) PMID:16549501; IBA
- abl-1 (F-actin binding domain-containing protein;Tyrosine-protein kinase;Tyrosine-protein kinase abl-1): involved in, IGI with clk-2 PMID:15273685; IGI with hus-1 PMID:15273685; IGI with mrt-2 PMID:15273685
- clk-2 (Telomere length regulation protein clk-2): involved in, IMP PMID:11747819
- gen-1 (GEN1 Holliday junction resolvase homolog): involved in, IMP PMID:20661466
- him-6 (RecQ-like DNA helicase blm-1): involved in, IMP PMID:15143192
- mrt-2 (Cell cycle checkpoint protein RAD1 homolog mrt-2): involved in, IMP PMID:10646593; NAS PMID:12445383; IEA; IBA
- Y43D4A.6 (non-specific serine/threonine protein kinase): involved in, IEA
- uri-1 (Unconventional prefoldin RPB5 interactor): involved in, IGI with atl-1, ced-3 PMID:16436622; IGI with hus-1 PMID:16436622
- hpr-9 (Cell cycle checkpoint control protein;Cell cycle checkpoint protein hpr-9): involved in, NAS PMID:12445383; IEA
- chk-1 (Serine/threonine-protein kinase chk-1): involved in, IEA

Genes annotated directly: involved in, IBA (7):
dot-1.4, dot-1.2, hsr-9, dot-1.1, dot-1.5, D1053.2, dot-1.3

Complexes and other annotated entities (1):
- Checkpoint clamp complex: involved in, NAS PMID:12445383

Further genes annotated to more specific terms (13):
- cdt-2 (WD_REPEATS_REGION domain-containing protein)
- mre-11 (Double-strand break repair protein mre-11)
- cdk-1 (Cyclin-dependent kinase 1)
- eme-1 (Crossover junction endonuclease MUS81;ERCC4 domain-containing protein)
- tipn-1 (Protein TIPIN homolog)
- kin-33 (Protein kinase domain-containing protein;non-specific serine/threonine protein kinase)
- kin-34 (non-specific serine/threonine protein kinase)
- mus-81 (Crossover junction endonuclease MUS81)
- fcd-2 (FANCD2)
- chk-2 (Serine/threonine-protein kinase chk-2)
- chkr-2 (non-specific serine/threonine protein kinase)
- txt-2 (non-specific serine/threonine protein kinase)
- hpr-17 (uncharacterized protein)
